# cytoskeleton

Organism: Homo sapiens
Source: Harmonizome dataset GO Cellular Component Annotations 2015
Set type: cellular component

Any of the various filamentous elements that form the internal framework of cells, and typically remain after treatment of the cells with mild detergent to remove membrane constituents and soluble components of the cytoplasm. The term embraces intermediate filaments, microfilaments, microtubules, the microtrabecular lattice, and other structures characterized by a polymeric filamentous nature and long-range order within the cell. The various elements of the cytoskeleton not only serve in the maintenance of cellular shape but also have roles in other cellular functions, including cellular movement, cell division, endocytosis, and movement of organelles. (Gene Ontology, GO_0005856)

Genes (744):
ABI1, ABI2, ABL1, ABL2, ABLIM1, ABLIM2, ABRA, ACACA, ACTA1, ACTA2, ACTB, ACTBL2, ACTG1, ACTG2, ACTL7A, ACTL7B, ACTL8, ACTL9, ACTN1, ACTN2, ACTN4, ACTR2, ACTR3, ACTR6, ACTRT1,
ACTRT2, ACTRT3, ADAM17, ADCY10, ADD1, ADD3, AFAP1, AHNAK, AIF1L, AKAP12, AKAP4, AKAP9, AKT1, ALDOA, ALDOC, ALKBH2, ALKBH8, ALOX15B, AMPH, ANK1, ANK2, ANK3, ANKRA2, ANKRD23, ANLN,
APBB1IP, APBB3, APC2, APOB, ARAP3, ARC, ARHGAP21, ARHGAP24, ARHGAP26, ARHGAP32, ARHGAP35, ARHGAP39, ARHGAP6, ARHGDIA, ARHGDIB, ARHGEF2, ARPC1A, ARPC1B, ARPC2, ARPC3, ARPC5, ATXN7, AURKA, AVIL, AXIN2,
BAIAP2, BAIAP2L1, BASP1, BCAR1, BCAS3, BFSP1, BICD1, BICD2, BIN1, BMERB1, BRK1, BSN, C10orf90, C15orf62, C9orf72, CABP1, CABYR, CALCOCO2, CALD1, CAP1, CAPN2, CAPZA1, CAPZA2, CAPZA3, CAPZB,
CASK, CASP8, CASS4, CATIP, CC2D2A, CCDC39, CCDC6, CCNA1, CCNB2, CCSER2, CCT3, CCT8, CD2AP, CDC42BPB, CDC42EP1, CDC42EP2, CDC42EP3, CDC42EP4, CDC42EP5, CDC42SE1, CDC42SE2, CDC7, CDH1, CDK16, CDK5,
CDK5RAP2, CENPE, CENPQ, CENPV, CEP131, CEP295, CEP57, CFAP221, CFAP46, CFAP74, CFL1, CFL2, CHD3, CHP1, CIT, CKAP2, CKAP4, CKAP5, CLASP1, CLIC4, CLIC5, CLIP1, CLK3, CLNS1A, CNN1,
CNN2, CNN3, CNOT12, CORO1A, CORO1B, CORO1C, CORO2A, CORO2B, CORO6, COTL1, CRK, CROCC, CRYAB, CSRP3, CTDP1, CTNNA1, CTNNA2, CTNNA3, CTNNAL1, CTNS, CTTN, CTTNBP2NL, DAG1, DAPK1, DBN1,
DCLK2, DCX, DDX20, DDX60, DENND2A, DGCR8, DGKQ, DHCR24, DLC1, DLG4, DMD, DMTN, DNAH9, DNAI1, DNAJC24, DNAJC7, DNMBP, DOCK2, DRC1, DRP2, DST, DSTN, EDA, EEF1A1, EHMT2,
EIF1AD, ELMO1, ELMO2, ELMO3, ELMOD1, ELMOD2, ELMOD3, ENC1, ENKD1, EPB41, EPB41L1, EPB41L3, EPB41L4A, EPB41L4B, EPB41L5, EPB42, EPPK1, ERAL1, ERC2, ERCC5, ERMN, ESRRA, EVC2, EVL, EVPL,
EXOSC9, EZR, F11R, FAAH, FAAP100, FARP1, FARP2, FER, FES, FEZ1, FGD1, FGD2, FGD3, FGD4, FGD5, FGD6, FGR, FHL2, FILIP1, FLNA, FLNB, FLNC, FMN2, FNBP1, FNBP1L,
FRMD1, FRMD3, FRMD4A, FRMD4B, FRMD5, FRMD6, FRMD7, FRMD8, FRMPD1, FRMPD2, FRMPD3, FRMPD4, FSCN1, FSCN2, FSCN3, FUZ, FYB1, GABARAP, GAN, GAPDH, GAS2L1, GAS2L2, GAS2L3, GDPD2, GPHN,
GSN, GTF2E1, GTF2F2, GYPC, GYS2, H1-0, HAP1, HAX1, HINT1, HIP1, HIP1R, HNRNPA1, HOXA13, HOXC8, HSBP1, HSPB1, HSPB7, HTRA2, ID2, ID3, IFIT5, IFT20, IFT43, IGF2BP2, INA,
INPP5E, INPPL1, INTS6, IP6K2, IQCB1, IQGAP1, IQGAP2, ITGB1BP1, IVNS1ABP, JAK1, JAK2, JAK3, JMY, JUP, KALRN, KARS1, KATNB1, KAZN, KICS2, KIF18A, KIF2B, KIF2C, KIF3A, KIF3B, KIFAP3,
KIFBP, KITLG, KLHL1, KLHL17, KLHL2, KLHL20, KLHL27, KLHL3, KLHL4, KLHL41, KLHL5, KLK6, KNSTRN, KNTC1, KPTN, KRT1, KRT13, KRT16, KRT2, KRT24, KRT77, KRT8, KY, LANCL2, LASP1,
LCP1, LDB3, LIMA1, LLGL1, LRIF1, LRPPRC, LRRC10, LRRC26, LRRFIP1, LSP1, LYST, LZTS3, MACF1, MAD1L1, MAEA, MAP2K6, MAP4, MAP7, MAP7D2, MAP7D3, MAPK1, MAPK3, MAPRE1, MAPRE2, MARCKS,
MARK1, MARK4, MARVELD1, MAST1, MAST2, MCF2, MCM2, MCRS1, MDN1, MED28, MFN2, MICAL3, MID1IP1, MISP, MLPH, MORC3, MPP1, MPRIP, MPZL2, MRPS23, MSN, MSRA, MSRB1, MTCL1, MTRR,
MTSS1, MVP, MYADM, MYCBP2, MYH10, MYH9, MYL2, MYLIP, MYLK3, MYO1A, MYO1E, MYO1F, MYO9B, MYOT, MYOZ1, MYOZ2, MYRIP, MYSM1, NCAPG, NCOA5, NDEL1, NDOR1, NDRG1, NEB, NEK8,
NES, NEXN, NF2, NFATC2, NFATC4, NFE2, NFKBIL1, NHERF1, NIBAN2, NME9, NMT1, NOD2, NOS1, NOS2, NOS3, NOSTRIN, NOTCH3, NPFFR2, NPHP1, NR1I3, NSFL1C, NSMF, NUAK1, NUCB1, NUDCD2,
NUP35, ODAD2, OFD1, ONECUT2, OPHN1, ORC4, PACSIN2, PADI6, PALLD, PARVA, PARVB, PARVG, PAWR, PCDHB4, PCIF1, PCLO, PDE6D, PDLIM1, PDLIM2, PDLIM3, PDLIM5, PDLIM7, PDXP, PEAK1, PFN1,
PFN2, PFN3, PFN4, PGM1, PHC3, PHLDB2, PICK1, PINK1, PKN2, PKNOX2, PKP4, PLEC, PLEK2, PLEKHH1, PLEKHH2, PLEKHH3, PLK1, PMS2, PNP, POLR1F, POLR2C, POU6F1, PPL, PPP1R12A, PPP1R18,
PPP1R42, PPP1R9A, PPP1R9B, PPP2CA, PPP2R1A, PPP2R2B, PRC1, PREPL, PRKCE, PRKCI, PSMB3, PSMD10, PSRC1, PSTPIP2, PTK2, PTK2B, PTPN13, PTPN14, PTPN21, PTPN3, PTPN4, PTPN7, RAB22A, RAB29, RAB3IP,
RAB5A, RACK1, RAE1, RAI14, RAPH1, RARA, RASSF1, RBM39, RDX, RELL1, RFLNB, RHBG, RHOA, RHOF, RIGI, RIN1, RINL, RIPK2, RIPOR2, RND1, RNF128, ROCK1, RSPH4A, RSPH9, RUSC1,
S100A12, S100A14, S100A8, S100A9, SAP30BP, SCIN, SCNN1A, SCNN1D, SDCBP, SEC62, SELE, SEPTIN10, SEPTIN12, SEPTIN14, SEPTIN2, SEPTIN3, SEPTIN4, SEPTIN5, SEPTIN7, SEPTIN8, SEPTIN9, SERGEF, SGCA, SGCB, SGCD,
SGCE, SGCG, SGCZ, SH3KBP1, SHMT2, SHROOM2, SHROOM3, SHROOM4, SIPA1L1, SKA1, SLAIN2, SLC16A3, SLC2A1, SLC30A9, SLC4A1, SLC7A11, SMARCA2, SMG7, SMNDC1, SMTN, SNCA, SNTA1, SNTB1, SNTG1, SNTG2,
SORBS2, SORBS3, SP4, SPAG1, SPAG16, SPAG4, SPAG6, SPAST, SPATA7, SPEF1, SPIRE1, SPIRE2, SPRY2, SPTA1, SPTAN1, SPTB, SPTBN1, SRA1, SRCIN1, SSH1, SSH2, SSH3, STAG2, STK17B, STK38L,
STK39, STN1, STOM, STOML2, STRBP, STUB1, STXBP4, SVIL, SYMPK, SYNE1, SYNE2, SYNM, SYNPO, SYNPO2, SYNPO2L, TACC1, TACC2, TAF1A, TAF5, TAOK2, TARS1, TAX1BP3, TBCA, TBCB, TBCC,
TBCEL, TCERG1, TCHH, TCTN1, TCTN2, TEC, TENM1, TEX35, TGFB1I1, THAP6, TIMELESS, TLN2, TMEM216, TMOD1, TMSB10, TMSB4X, TMSB4Y, TNIK, TNNC1, TNS1, TNS4, TOPBP1, TOR1A, TPM1, TPM3,
TPM4, TPX2, TRADD, TRAF4, TRIB2, TRIM29, TRIM36, TRIM67, TRIM9, TRIOBP, TRIP10, TRIP11, TRIP6, TRPC4, TRPV4, TSC2, TTC17, TTC21B, TTLL11, TTLL3, TTLL4, TTLL7, TUBB, TUBB4B, TUBG2,
TUBGCP4, TWF1, TWF2, TYK2, UACA, UBE2K, UBXN11, USH1C, USH1G, USP33, USP44, UTRN, UXT, VAPA, VASP, VCL, VHL, VILL, VIM, VPS41, WAPL, WAS, WASF1, WASF2, WASF3,
WASHC3, WASL, WBP2NL, WDPCP, WDR11, WDR19, WIPF1, WIPF2, WIPI1, XRN1, ZBTB18, ZCCHC17, ZNF174, ZNF175, ZNF185, ZNF263, ZNF268, ZNF415, ZNF74

Link: http://amigo.geneontology.org/amigo/term/GO:0005856
